# Monocyte Spleen Human

Organism: Homo sapiens
Source: Enrichr library CellMarker 2024
Set type: marker genes of a cell type
Resource: http://bio-bigdata.hrbmu.edu.cn/CellMarker/

Genes (10):
FCN1, FTL, LGALS1, LYZ, S100A12, S100A4, S100A6, S100A8, S100A9, VCAN
